Transcription factor: TFDP2 (transcription factor Dp-2)
Species: Homo sapiens
Database: ChEA3 tissue library, other lower GI
Content: genes co-expressed with the factor in samples of this tissue

Co-expressed genes (300):
CHD7, AKAP9, TNRC6B, DNMT3A, KLF3P1, CNOT2, PLCXD1, MAST4, ZNF713, KIAA1958, NCOR1, PGPEP1, SLC29A4, AGO3, ADAMTSL3, AS3MT, PCYT1B, PCLO, ORC4, PEAK1, ZNF8, RP11-532L16.1, IGF2BP1, NEDD4, ZNF609,
ASTN2, TAF8, ANKRD36, ADGRV1, ZNF827, SCUBE3, ILDR2, SHISA2, EPB41L2, MIPOL1, CFAP251, KIF6, DACH1, KMT2E, AC006014.7, IGF2BP3, SGK3, CHD6, TBC1D8B, SLC35F1, TRIM24, CNNM2, KPNA5, C15orf40, SON,
PHF14, TBC1D32, GIGYF2, CEACAM19, BAZ2B, RASGRP3, ROBO2, NUBPL, B3GALNT2, VPS53, SULT1C2, SLC16A10, SLC60A2, EXOSC6, ZNF26, CACNA1A, PLCE1, POLA2, GSG1, HELB, MAGI1, CDK5RAP2, PHF3, LRRTM4, CNDP1,
RBMS2, AKAP6, PARD3B, PHACTR2, SETBP1, FBXO48, PRRC2C, THRB, KDM2B, ART1, FLRT3, RFC1, GOSR1, RAB3IP, HINFP, FAT1, KDM5A, USP8, DNAJC22, ZNF445, KIAA1328, UMODL1, ZNF250, SOX6, ZC3H14,
DENND5B, EMC3-AS1, CNTRL, IGSF1, TSPAN6, NIPAL1, C2CD3, OLA1P3, KMT2A, BPTF, DPYSL5, FAM241A, RP1-217P22.2, TSLIG3C, FUT8, PNPT1P1, ANKRD36C, RP11-229P13.2, CHD2, IGF2BP2, RNF168, PUM1, ATXN2, CNTNAP2, NBAS,
BMP5, GCC2, SCAPER, CDC5L, NME7, ACBD7, GTF2IRD2, SLC16A4, CCDC171, TMEM106A, CTRC, OPHN1, SPICE1, COL9A2, REC8, NEDD4L, OVGP1, XRN1, MACC1, NOL4L, BAZ1B, RHBG, GATAD1, BOD1L1, PPP1R9A,
FTO, FSIP2, DPPA4, SACK1F, CPAMD8, NANOG, MCF2L2, ATAD5, NELL1, ZNF844, CBFA2T2, MMS22L, CCDC90B, FRK, INTS6, NBPF9, NOL9, RP11-15G8.1, NFIA, CENPC, TTC39B, SLC35E3, TSPYL3, EARS2, ASB3,
PAG1, ZNF91, PEX26, PTGES3L, SH3RF2, ZNF559, ANKRD36B, STMN4, IRGQ, CBX5, SULT1E1, CHAF1B, LRRIQ1, EML4, PTPN2, NOL4, PHACTR4, TRAPPC2, ADGRD2, HPN, CFAP221, SATB1, NR6A1, TNRC6C, WIPF3,
TTLL5, REL, ZNF426, C5, STK33, CAMK4, NUGGC, B3GALT2, CPS1, PAK1, APC, ANK2, UNC79, PIEZO2, RP11-241F15.1, SEMA3D, TMEM156, HSP90B2P, CNR2, MAML3, RP11-709A23.2, RPAP2, FAM110D, RASEF, LINC02210,
GPATCH2, POLE, ZNF74, TRIM59, GCNT2, PARD3, MPDZ, KIAA0586, RSF1, SULT1B1, SLC4A8, GAB1, WDR38, HMGA2, RP11-382A20.3, VASH2, HELLS, BLOC1S6, MAPKAPK5, EPC1, ZNF347, PLXDC2, ANKRD26, ANKHD1, DYNC2I1,
MYO6, RAD51D, C3orf70, ZBTB8B, OR2D3, TMEM105, RAB3D, BCL2L14, FABP7, GCNT1, NPAS3, ZNF106, NR5A2, SLC5A5, INSYN2A, SMARCC1, DACT2, TRIM71, B3GALT1, OSBP2, TLK2, POM121L6P, NUP155, GPC6, NDST3,
FAM228B, RIPPLY3, GALR1, CCDC24, ZNF382, TACR1, TFEC, C5orf52, ENOSF1, FBXO9, NELL2, COLEC12, H4C5, RBMS3, TOR1AIP2, CILK1, WDR70, ORC6, PLAG1, MYH15, ZNF791, ANKRD50, SSBP2, ZNF264, PHB1P19
